Transcription factor: ZNF716 (zinc finger protein 716)
Species: Homo sapiens
Database: ChEA3 tissue library, endocrine glands
Content: genes co-expressed with the factor in samples of this tissue

Co-expressed genes (300):
PCDHB1, ZNF70, AC009967.3, LRRN4CL, ABCC6, MYO15A, ATCAY, TBXA2R, PNPLA1, CDIN1, C16orf54, FAUP1, PTPN2, GTF2IRD2, HES2, CDH17, ZNF568, AC005251.3, KCNK6, MTND4P30, RP5-1000K24.2, PRAM1, PEX26, RPGRIP1L, RRN3P3,
SLCO1A2, ST18, CDHR4, TBR1, AC022210.2, SNRPD1, ADD2, ZNF333, TTC7B, TMEM266, ZKSCAN3, SCRG1, TRIM73, RPS6P20, AC110926.4, DCD, RP3-499B10.3, NDUFS8, RAB2B, HRG, CNDP1, CNR2, CTD-2206N4.4, RP11-722G7.1, LRTOMT,
RSRC1, SCIN, PDCD6IPP2, MS4A2, LCMT2, PLCXD1, CHST12, ZNF554, BUB3, TIMM50, DAAM1, CCDC170, EML6, SIX3, OLAH, CACNA1A, FAU, KIN, UBE2D4, MMACHC, NDUFV3, LRRC36, PHACTR1, RP13-93L13.2, RP11-286N22.8,
SEPTIN14, POMP, AMER2, RASGRP3, AC004953.1, HMGN2P46, COX7B, EGFL8, TDRD12, C2orf68, STMND1, ZNF382, LRRC37A5P, CCDC150, ZNF688, TNFRSF9, COX5A, PLEKHA3, TAMM41, DACT3, RHOXF2B, DNASE1, DOCK8-AS1, SLC7A14, SEZ6,
TMEM78, RP11-628J14.1, CLCN2, RP11-2I17.1, TCEANC2, ZNF766, NACA4P, ZNF419, KLLN, MPLKIP, MLANA, GPLD1, GVQW1, RPS3AP46, LDLRAD2, ST8SIA1, DPP6, FANCD2, GAPDHP65, HS3ST1, SOX11, MRPS23, MTND4LP30, CENPK, CCR4,
PLAG1, KCNJ3, MOB3A, CAMTA1, STAMBPL1, FAM124A, ZNHIT3, ZNF556, GABRA3, TVP23A, AP006285.1, AP006285.2, LRRC69, NOVA1, GLB1L3, RPL39L, AGBL3, OR51E2, PPIAL4C, MED19, EFCAB11, LPAR4, GPM6A, RP11-613M5.2, FRMD1,
ZNF3, DNMT3A, TNFSF13B, KRT42P, DFFB, HEPACAM, UQCRFS1P1, SLC60A2P1, NEUROD2, A1BG, FAAP24, COMMD4, PAAF1, RP11-730A19.5, SFXN5, PPM1N, CEP126, FCAR, ZNF280B, HNRNPA1P3, AC006509.7, PTGR3, CCNI2, CDKL5, RP11-346I3.2,
RP11-111M22.2, SCN2B, TRAPPC2, KCNJ6, PSMD9, ZNG1E, MIX23, PTGIR, DOCK7, ZNF595, C5orf63, PRRT2, CDC20B, GK5, CTD-2521M24.4, APOBEC3D, PIH1D2, NIBAN3, PPM1K, PCLAF, MIXL1, NKX3-1, RPGRIP1, STMP1, FCF1,
RP11-113I24.1, ZBTB8B, USP27X, NMD3, PCDHB13, LRRD1, LRRC74B, ZNF302, RBFOX3, RP11-179A10.2, NOG, CTB-50L17.14, NCALD, SENP2, MTCO1P25, BTN3A2, RPS26P3, RNFT2, NIM1K, CATSPERG, ABHD18, SNX15, XKR9, ARID3A, CD33,
ATG10, ERCC4, NEUROD1, DNAAF1, RPL5P22, TMEM134, CRLF2, MARVELD3, SGO2, SCYL3, HYPK, THAP6, RINL, RPL21P7, ANKS1B, NDUFA2, LLNLF-187D8.1, ADH7, SNRPG, LCTL, ZNF843, IMMP1L, RND1, TBX4, ZNF26,
RPL21P18, RP11-324H7.1, FAM76A, PABPC3, SLA2, USP8, RPL12P38, OR7D2, SPIB, TRUB2, UBE2Q2P1, HERC2P8, MTHFD2P1, FAM153CP, PDGFA, RADIL, ZBTB8A, RHBG, SLC25A16, DRAXIN, SEC61G, OST4, RP11-570L14.1, SLC36A2, AC068044.1,
ZNF283, BEST1, OLA1P3, RP11-16L9.1, ANKRD44, HERC2P5, DISP2, FPR2, AGXT, SFI1, C11orf98, NANOG, CLDN11, TFAP4, CACNG8, DDX19A, ZNF564, RP11-253E3.1, RPSAP48, FAM110D, COX7A2, KAT7, LAIR1, RPS2P4, PCDHGA10
